Organism: Homo sapiens
Source: Enrichr library Virus-Host PPI P-HIPSTer 2020
Set type: human proteins that interact, or are predicted to interact, with a virus or viral protein
Resource: http://phipster.org/

Genes (21):
APP ARHGAP17 BAG3 BAK1 BBC3 BRCA1 EP300 ESR1 EZR FN1 GRB2 GTF3C1 HSPA4 HSPA8 SRC STAT1 STAT3 TARS1 TOP2A UBC YWHAZ

Gene set: Cowpox virus CPXV037 protein (gene: CPXV037 CDS)
